Organism: Homo sapiens
Source: ChEA3 tissue library, osteoblast
Content: genes co-expressed with the factor in samples of this tissue

Co-expressed genes (300):
FUT6, TPSB2, CES3, CLEC4M, SEC14L4, POTEB, CTD-2521M24.4, SMIM31, OFCC1, LRRTM4, RP1L1, RP11-798K23.3, RP11-529J17.3, NFAM1, MAP4K1, PRND, OR4A14P, CTD-2557P19.4, MS4A4E, ZNF366, SLC26A8, PTK6, NOS2P3, CT476828.21, CT476828.5,
RP4-569D19.5, RP11-223J15.2, ZNF831, TMC8, GOLGA6L6, OR6K6, RP11-321E2.2, RP11-12A2.1, BP-2168N6.1, UNC93A, GOLGA6L22, CPLX2, CDK5P1, KIR2DL4, NR1H4, IL10, LA16C-60G3.7, CICP8, DDX25, RP11-69A21.2, DNAH9, EPHA10, AHCYP5, MUC16, OR51C1,
RP11-62G11.1, NDP, MUC3A, MTND4P8, CYP8B1, AC009060.1, IDO2, GPR142, AC009474.1, MUC22, CEACAM18, PRR20C, IL9RP2, KRTAP10-1, OR51G1, OR7E41P, OR8B2, RP11-560A7.1, RP11-822E23.5, NLRP12, RP11-22N12.2, LAT2, CNN2P3, KRTAP12-1, USP17L11,
FFAR3, CH17-53B9.4, KRTAP19-2, RP11-185O21.1, RP11-96J19.4, RP11-983G14.5, SSX8P, OR10H2, PRR20A, PRR20B, PRR20D, PRR20E, SALL4P2, CD3D, OR2Z1, RP11-8P13.1, RP11-432M8.2, RP11-432M8.5, OR7E25P, VN2R3P, PGBP, CCDC27, SIGLEC20P, OTOP3, CTB-88F18.2,
NIFKP8, IQCF4P, RP11-204E4.4, TAAR8, RP4-576H24.2, CRYGB, RP11-688D15.2, CH17-223I5.1, CT45A2, CT45A8, CTD-2343P13.1, KRT8P30, OR10AK1P, OR2B4P, OR3A4P, PHOX2B, RP11-183E24.1, RP11-75N20.2, RP6-29D12.2, SETP15, UBQLN1P1, ZNF70P1, ABC7-481722F1.1, ABC9-43961700F1.1, AC000111.4,
AC004006.2, AC005034.2, AC005255.6, AC005626.3, AC007136.1, AC007568.1, AC009965.1, AC010095.6, AC011233.2, AC011513.3, AC016561.1, AC018693.5, AC068831.12, AC073143.1, AC073464.6, AC078899.4, AC078974.2, AC087499.9, AC090955.5, AC092570.1, AC093698.4, AC104306.4, AC104389.32, AC104698.2, AC104843.4,
AC105443.2, AC113618.2, AC114973.1, AC117947.1, AC130464.1, AC134915.1, AC136352.1, AC136616.2, AC144838.3, AF003529.2, AF238378.7, AGGF1P4, AGGF1P7, AL133247.3, AL591704.7, AL591704.9, ANKRD26P2, AP000350.7, AP000358.5, AP000648.6, AP003385.2, APOBEC1, APOBEC3AP1, ARHGAP42P3, ARL2BPP1,
ARL2BPP5, ARL2BPP7, ATP8A2P1, BCAS2P3, BIRC8, BMI1P1, BMP15, BNIP3P31, BSPH1, C1QBPP1, C2orf69P4, CABP2, CARTPT, CATSPER4, CCNB1IP1P2, CCT4P1, CD24P2, CEACAM4, CH17-118O6.4, CH17-219N22.1, CH17-60O17.5, CH507-236L23.4, CHMP1AP1, CLEC6A, CLRN2,
CRIP1P4, CRYGC, CTA-150C2.20, CTAG1B, CTB-23I7.2, CTB-95B16.1, CTBP2P1, CTC-360J11.6, CTC-447K7.1, CTC-499B15.1, CTD-2017D15.1, CTD-2117L12.3, CTD-2144E22.11, CTD-2151A2.3, CTD-2267G17.2, CTD-2324A24.2, CTD-2355J17.2, CTD-3020H12.3, CTHRC1P1, CUL4AP1, CXorf51A, CYB5AP5, CYCSP44, CYP2AC1P, CYP2C58P,
CYP4F10P, CYP4F36P, DEFA4, DEFB121, DPPA5P4, DUSP21, DUXAP2, DYNLL1P5, EIF5P2, ELK2AP, ELL2P2, EXOGP1, FGF3, FGFR3P6, FSHB, FTLP13, FXYD6P2, GAPDHP26, GDF2, GHC-1077H7.2, MAS1LP2, GS1-164F24.1, GS1-383H3.6, GS1-388B5.4, GS1-388B5.6,
GS1-466O4.2, GS1-594A7.5, GSTA12P, GU182343.1, GU182353.1, HIGD1AP15, HIGD1AP3, HINT2P1, H2BC1, H2BC2P, H4C7, HMGB1P15, HMGB1P32, HMGB1P45, HMGB3P27, HMGN2P21, HNRNPMP2, HOMER2P2, HSPA8P17, HSPE1P23, HSPE1P24, IFNA6, IGHEP1, IGHV1-24, IGHV1OR15-3,
IGHV3-20, IGHV3-36, IGHV3-71, IGHV4-61, IGHV6-1, IGHV7-27, IGHVII-44-2, IGHVII-60-1, IGHVII-78-1, IGHVIII-2-1, IGKV1D-16, IGKV2-18, IGKV2-19, IGKV2-38, IGKV2D-23, IGKV2D-29, IGKV2OR2-2, IGKV2OR2-7, IGKV2OR2-7D, IGKV2OR2-8, IGKV2OR22-4, IGKV3-31, IGKV3D-11, IGKV3D-25, IGKV3OR2-5

Transcription factor: ZNF80 (zinc finger protein 80)
